# asymmetric cell division

Organism: Mus musculus
Source: Gene Ontology annotations
Aspect: biological process
Evidence codes: IEA electronic annotation; IGI genetic interaction; IMP mutant phenotype

The asymmetric division of cells to produce two daughter cells with different developmental potentials. It is of fundamental significance for the generation of cell diversity.

Genes annotated directly (5):
- Insc (INSC spindle orientation adaptor protein): involved in, IEA
- Actr2 (actin related protein 2): acts upstream of or within, IGI with Actr3 PMID:21494665
- Actr3 (ARP3 actin-related protein 3): acts upstream of or within, IGI with Actr2 PMID:21494665
- Golga2 (golgin A2): involved in, IMP PMID:21552007
- Abcg2 (ATP binding cassette subfamily G member 2 (Junior blood group)): acts upstream of or within, IMP (occurs in heart) PMID:23136123

Further genes annotated to more specific terms (13):
Arhgef2, Cntrl, Dicer1, Dock7, Etv5, Fgf13, Ing2, Rab10, Rgs14, Sox5, Stra8, Tead3, Zbtb16

Identifier: GO:0008356
Synonyms: asymmetrical cell division
Parent terms: is a cell division
Child terms with annotated genes: zygote asymmetric cell division (2); asymmetric neuroblast division (6); asymmetric stem cell division (5)
